Transcription factor: DMRT2 (doublesex and mab-3 related transcription factor 2)
Species: Homo sapiens
Database: ChEA3, ARCHS4 co-expression library
Content: the 300 genes whose expression follows the factor's most closely across public RNA-seq samples

Co-expressed genes (300):
OR5F1, OR5F2P, PAX1, ANKMY1, PRSS16, ATOH7, CCL25, PTPRH, TBATA, SIRT2, FOXN1, PSMB11, PRCD, IGKV3-25, GADD45B, PSMC1P7, NR2F6, PAX9, ERMN, PLP1, DBNDD2, ZNF488, TNNC2, MOG, FITM1,
TNNI2, MYL1, CDH16, TNNT3, ARHGAP42P3, GRM8, WBP2P1, SLN, GPD1, CASQ1, SYPL2, ENO3, MYOZ1, MYOT, CEP85, FHL1, DHRS7C, CKM, TMOD4, STAC3, FBP2, VGLL2, SCN4A, HAPLN2, HSPB6,
ADARB2, SMTNL2, CRYAB, DUSP13B, UMOD, MYL11, PYGM, ASB10, ADSS1, COX6A2, PGAM2, KLHL38, ACTA1, SMCO1, AQP2, MYBPC2, MYADML2, PERM1, KRT18P16, IRX6, SRL, ATP2A1, CACNG1, EVPLL, SMTNL1,
GPIHBP1, MYLK2, SIX1, HJV, MBP, SGCA, KLHL41, ANKRD23, UCP3, SEMA6C, TMEM174, MYBPC1, RPL29P22, MYH2, QDPR, APOBEC2, FXYD1, CLCNKB, RPL3L, AQP7, KCNJ1, MB, PPP1R1A, TNNT1, ANKRD20A18P,
CFL2, AMPD1, CAV3, MSS51, SHISA4, ACTN3, HOXC10, CACNA1S, MYOZ3, KLHL40, PFKFB1, CACNG6, CAPN3, LDB3, TMEM38A, TRIM54, TXLNB, SGCG, CARNS1, SLC34A1, SMPX, TCAP, MYF6, RYR1, LNX1,
DUSP29, ALDH4A1, SLC22A6, RBM24, COQ8A, SH3BGR, SYNPO, CKMT2, MYOM3, PDGFRA, ACTN2, LRRC39, TRDN, NPHS2, ST3GAL4, LRRC14B, COX7A1, TGIF2P1, IGHVII-30-1, OR2W6P, ZCCHC24, PLPP7, PGM1, RCC2P8, TEP1,
FHL3, PDLIM3, FIG4, PPP1R3A, RARRES2P9, JPH2, TCEA3, SLC22A12, CLIC5, PRKAG3, SEPTIN4, JPH1, PLIN1, PTH1R, ASB2, HSPB2, TRARG1, MRPS33P4, BTNL9, UNC45B, OR6C5P, AOC3, HNRNPKP3, IL13RA2, TNMD,
FAM43B, GEMIN8P4, PALMD, S100A1, LMOD2, TMEM144, NFE2L1, CLDND1, UGT8, CHRND, MUSTN1, SEMA3G, AGL, OR2V2, OR10V2P, PACSIN3, SMYD1, KLHL31, TNS2, CIDEC, ADSL, CSRP3, KBTBD13, BMS1P3, ENPP7P9,
STRA8, ACACB, ABRA, TNNC1, CALML3, MYOM1, CNDP1, DUSP26, CALML6, ACTR3BP3, TRIM63, KCNJ12, TPM2, LBX1, ITIH5, KIF1C, KNOP1P3, MRPS14, PHLDA2, ASB9P1, NRAP, CDH15, MYPN, ASS1P4, PCNPP2,
LRRC20, SORBS1, FEZ1, SLC25A4, TNRC18P2, LEP, GPD1L, OR13C5, TACC2, PPP1R3C, HHATL, MTCO1P29, NT5C1A, LRP4, AIFM1P1, ADIPOQ, CIMIP2B, TBC1D3P4, TNS1, CYS1, CD300LG, ANKRD2, CHRDL1, SRPK3, SECISBP2L,
TBX15, SYNPO2L, HOXC9, CNP, CLCN1, PLTP, LIPE, EGFL6, PINK1, TSC22D4, MACROD1, SPEG, FZD4, ITGA7, PCDHGA2, LBX2, ASB12, OBSCN, PFKM, MYH1, ORC2, CEACAMP5, PLXNB3, OLIG2, MYOM2,
IGHVIII-38-1, PTGER3, MYO18B, CORO6, ALPK3, NOS1, SLC12A3, EHD3, TNNI1, BOK, FBXO40, COPS5P1, KCNJ16, RETSAT, STYXL2, ALDH2, PLK5, RAPGEF3, SLC4A9, AMY1C, ECM2, SLC13A3, TMEM52, SNX11, OR51F3P
